Organism: Homo sapiens
Source: Gene Ontology annotations
Aspect: biological process
Evidence codes: IBA biological aspect of ancestor; IMP mutant phenotype

Genes annotated directly (2):
- MAPRE1 (microtubule associated protein RP/EB family member 1): involved in, IMP (has input SKA1) PMID:27225956
- SACK1D (scaffolding CK1 anchoring protein D): involved in, IMP PMID:18485706; IBA

GO term: protein localization to mitotic spindle
A process in which a protein is transported to, or maintained in, a location within a mitotic spindle.
Identifier: GO:1902480
Synonyms: protein localisation in mitotic spindle; protein localisation to mitotic spindle; protein localization in mitotic spindle
Parent terms: is a protein localization to microtubule cytoskeleton
